Avahi cleesei: curated Gene Ontology annotations
Source: UniProt-GOA
Evidence codes: ISS sequence or structural similarity

mitochondrial electron transport, NADH to ubiquinone (biological process, GO:0006120)
- MT-ND3 (NADH-ubiquinone oxidoreductase chain 3): involved in, ISS
- MT-ND4 (NADH-ubiquinone oxidoreductase chain 4): involved in, ISS

mitochondrial respiratory chain complex I assembly (biological process, GO:0032981)
- MT-ND4: involved in, ISS

NADH dehydrogenase (ubiquinone) activity (molecular function, GO:0008137)
- MT-ND4L (NADH-ubiquinone oxidoreductase chain 4L): enables, ISS
- MT-ND3: enables, ISS
- MT-ND4: enables, ISS

mitochondrial inner membrane (cellular component, GO:0005743)
- MT-ND4L: located in, ISS
- MT-CYB (Cytochrome b): located in, ISS
- MT-ND3: located in, ISS
- MT-ND4: located in, ISS

respiratory chain complex I (cellular component, GO:0045271)
- MT-ND4L: part of, ISS
